microRNA: gga-miR-1682
Species: Gallus gallus
Database: miRDB v6.0
Method: targets predicted by MirTarget, scored from 50 to 100; a score above 80 is most likely real

Predicted targets, score 80 to 90 (32):
- AOC3 (amine oxidase, copper containing 3)
- C4ORF19 (chromosome 4 open reading frame, human C4orf19)
- C8orf59 (chromosome 8 open reading frame 59)
- CEP55 (centrosomal protein 55)
- CHD7 (chromodomain helicase DNA binding protein 7)
- CRYAA (crystallin alpha A)
- DCAF4L2 (DDB1 and CUL4 associated factor 4 like 2)
- ELAVL2 (ELAV like RNA binding protein 2)
- ESPN (espin)
- FBXL16 (F-box and leucine rich repeat protein 16)
- HDLBP (high density lipoprotein binding protein)
- ID2 (inhibitor of DNA binding 2, HLH protein)
- IFT74 (intraflagellar transport 74)
- ILDR1 (immunoglobulin like domain containing receptor 1)
- IRF5 (interferon regulatory factor 5)
- ISCA1 (iron-sulfur cluster assembly 1)
- KAT7 (lysine acetyltransferase 7)
- LOC100857659 (keratin, type I cytoskeletal 42-like)
- MCHR2 (melanin-concentrating hormone receptor 2)
- MED27 (mediator complex subunit 27)
- MTHFD1L (methylenetetrahydrofolate dehydrogenase (NADP+ dependent) 1 like)
- PAX2 (paired box 2)
- PSME4 (proteasome activator subunit 4)
- RFX7 (regulatory factor X7)
- SLC2A5 (solute carrier family 2 member 5)
- SLC4A10 (solute carrier family 4 member 10)
- STX12 (syntaxin 12)
- TBL1XR1 (transducin beta like 1X receptor 1)
- TRAF3IP3 (TRAF3 interacting protein 3)
- TWF2 (twinfilin actin binding protein 2)
- UCN3 (urocortin 3)
- WDR45B (WD repeat domain 45B)

Predicted targets, score 90 to 100 (6):
ADAMTS3, LOC770492, NFATC2, STOML3, TMEM86A, TRIAP1

Transcript models since retired from RefSeq, score 80 or more (16):
XM_004947259, XM_015274291, XM_015280736, XM_015286928, XM_015291426, XM_015291427, XM_015292829, XM_015292831, XM_015292832, XM_015292833, XM_015292837, XM_015294664, XM_015297580, XM_015299191, XM_015299613, XM_417596
